positive regulation of cell population proliferation (part 2 of 2)
Mus musculus, Gene Ontology annotations

Any process that activates or increases the rate or extent of cell proliferation.

Identifier: GO:0008284
Synonyms: up regulation of cell proliferation; up-regulation of cell proliferation; upregulation of cell proliferation
Parent terms: is a regulation of cell population proliferation; is a positive regulation of cellular process
Regulates: positively regulates cell population proliferation
Child terms with annotated genes: positive regulation of mesenchymal cell proliferation (37); positive regulation of skeletal muscle cell proliferation (5); positive regulation of osteoblast proliferation (15); positive regulation of cell proliferation by VEGF-activated platelet derived growth factor receptor signaling pathway (3); positive regulation of fibroblast proliferation (72); positive regulation of smooth muscle cell proliferation (121); positive regulation of epithelial cell proliferation (226); positive regulation of cardiac muscle cell proliferation (31); positive regulation of glial cell proliferation (29); positive regulation of growth plate cartilage chondrocyte proliferation (1); positive regulation of fat cell proliferation (4); positive regulation of leukocyte proliferation (173); positive regulation of hair follicle cell proliferation (1); positive regulation of cell proliferation in bone marrow (10); positive regulation of secondary heart field cardioblast proliferation (5); positive regulation of cell proliferation involved in kidney development (11); positive regulation of chondrocyte proliferation (10); positive regulation of trophectodermal cell proliferation (1); positive regulation of germ cell proliferation (3); positive regulation of mammary stem cell proliferation (1); positive regulation of cell proliferation involved in heart morphogenesis (5); positive regulation of neural precursor cell proliferation (72); positive regulation of myoblast proliferation (13); positive regulation of stem cell proliferation (35)
Aspect: biological process
Further genes annotated only to more specific terms: 480
Evidence codes: IBA biological aspect of ancestor; IDA direct assay; IEA electronic annotation; IGI genetic interaction; IMP mutant phenotype; IPI physical interaction; ISO sequence orthology; ISS sequence or structural similarity; NAS non-traceable author statement; TAS traceable author statement

Genes annotated directly, continued:
- Pdgfc: acts upstream of or within, IDA PMID:10806482; IDA (positively regulates cell population proliferation) PMID:15234987 | involved in, IBA; IEA; ISO
- Pdgfra: involved in, ISS; IBA; ISO; IEA
- Pdgfrb: involved in, IBA; ISO; IEA
- Pdx1: acts upstream of or within, IMP (positively regulates cell population proliferation) PMID:18155690 | involved in, ISO; IEA
- Phip: acts upstream of or within, IGI with Irs2 (positively regulates cell population proliferation) PMID:17636024; IGI with Igf1 (positively regulates cell population proliferation) PMID:17636024; IMP (positively regulates cell population proliferation) PMID:20816727 | involved in, IMP PMID:17636024
- Pitx2: involved in, IMP (part of outflow tract morphogenesis; occurs in outflow tract) PMID:12464179
- Plac8: acts upstream of or within, IDA PMID:16611984
- Pou1f1: acts upstream of or within, IMP (positively regulates cell population proliferation) PMID:16556738
- Pou3f2 (POU domain, class 3, transcription factor 2): acts upstream of or within, ISO PMID:15024079
- Pou3f3: involved in, IMP PMID:12925600
- Ppard: acts upstream of or within, IMP (positively regulates cell population proliferation) PMID:11756685
- Prl: acts upstream of or within, IGI with Drd2 (positively regulates cell population proliferation) PMID:9247268 | involved in, ISO
- Prl2c3: acts upstream of or within, IDA (positively regulates cell population proliferation) PMID:12935903
- Prok1: acts upstream of or within, IDA (positively regulates cell population proliferation) PMID:12746324
- Prox1: involved in, IMP PMID:12692551; IEA; ISO
- Pten: involved in, IMP PMID:21241890
- Pth1r: acts upstream of or within, IGI with Runx2 (positively regulates cell population proliferation) PMID:16476422
- Pthlh: acts upstream of or within, IDA PMID:17328886
- Ptk2: involved in, IMP PMID:18206965; IEA
- Ptk2b: involved in, IMP PMID:19880522; IEA; ISO
- Pura: acts upstream of or within, IMP (positively regulates cell population proliferation) PMID:12972605
- Rac2: acts upstream of or within, IGI with Nf1 (positively regulates cell population proliferation) PMID:11435472; IMP (positively regulates cell population proliferation) PMID:11435472
- Rad51b: acts upstream of or within, IMP PMID:10567591
- Rara: acts upstream of or within, IGI with Trim24 PMID:18026104 | involved in, IEA; ISO
- Rarb: involved in, IEA | acts upstream of or within, IGI with Rarg (part of retina layer formation) PMID:8681798
- Rarg: involved in, ISO; IEA | acts upstream of or within, IGI with Rarb (part of retina layer formation) PMID:8681798
- Rasip1: acts upstream of or within, ISO PMID:15031288
- Rbpj: acts upstream of or within, IGI with Egf (positively regulates cell population proliferation) PMID:15509736; IGI with Fgf2 (positively regulates cell population proliferation) PMID:15509736
- Recql4: acts upstream of or within, IMP PMID:16600186
- Reg3b: involved in, IBA; ISO
- Rnf187: involved in, IMP PMID:20852630
- Rogdi (rogdi homolog): acts upstream of or within, IDA PMID:11740862
- Rpa1: acts upstream of or within, IMP PMID:15965476
- Rtkn2 (rhotekin 2): acts upstream of or within, IDA PMID:11740862 | involved in, IBA
- Runx2: acts upstream of or within, IMP (positively regulates cell population proliferation) PMID:15668330; IGI with Pth1r (positively regulates cell population proliferation) PMID:16476422
- S100b: involved in, IBA; ISO; IEA
- S1pr1: acts upstream of or within, IMP (positively regulates cell population proliferation) PMID:16314531
- Scx: involved in, IMP PMID:10477299
- Sdcbp (syndecan binding protein): involved in, IMP PMID:26539120; IEA; ISO
- Sfrp2: involved in, IDA PMID:10980594; IEA; ISO
- Shc4: acts upstream of or within, IMP PMID:22948967
- Shh: acts upstream of or within, IDA PMID:11748155; IMP (positively regulates cell population proliferation) PMID:15183722; IGI with Gli2 (positively regulates cell population proliferation) PMID:15496441; IGI with Gli2 (positively regulates cell population proliferation) PMID:16054035; 3 more | involved in, ISO; IEA
- Sinhcaf: involved in, IMP PMID:28554894
- Smad4: involved in, IMP (part of atrioventricular valve formation; part of endocardial cushion development) PMID:21330551
- Smarca2: involved in, NAS PMID:29374058
- Smarca4: acts upstream of or within, IMP PMID:23319608 | involved in, NAS PMID:29374058
- Smarcc1: involved in, NAS PMID:29374058
- Smarcd1 (SWI/SNF related BAF chromatin remodeling complex subunit D1): involved in, NAS PMID:29374058
- Smo: acts upstream of or within, IMP (positively regulates cell population proliferation) PMID:12403705; IMP (positively regulates cell population proliferation) PMID:19124651 | involved in, ISO
- Sox9: acts upstream of or within, IMP (positively regulates cell population proliferation) PMID:17267606; IMP (positively regulates cell population proliferation) PMID:18723011 | involved in, IEA; ISO
- Sp6: acts upstream of or within, IDA PMID:14551215
- Spdya (speedy/RINGO cell cycle regulator family, member A): involved in, IBA; IEA; ISO
- Sphk1: acts upstream of or within, IGI with Sphk2 (positively regulates cell population proliferation) PMID:16314531
- Sphk2: acts upstream of or within, IGI with Sphk1 (positively regulates cell population proliferation) PMID:16314531
- Srpk2: involved in, IDA PMID:19592491; IEA; ISO
- Ss18: involved in, NAS PMID:29374058
- Ssbp3: involved in, IMP PMID:15857913
- St8sia1: acts upstream of or within, IDA (positively regulates cell population proliferation) PMID:15748692
- Stat5a: acts upstream of or within, IDA (positively regulates cell population proliferation) PMID:10652277; IGI with Stat5b (positively regulates cell population proliferation) PMID:10652277
- Stat5b (signal transducer and activator of transcription 5B): acts upstream of or within, IGI with Stat5a (positively regulates cell population proliferation) PMID:10652277
- Suz12: acts upstream of or within, IMP (positively regulates cell population proliferation) PMID:15385962
- T: acts upstream of or within, IMP (positively regulates cell population proliferation) PMID:16835439
- Tbx1: acts upstream of or within, IMP (positively regulates cell population proliferation) PMID:16141220
- Tfap2b (transcription factor AP-2 beta): involved in, IMP PMID:17525748; IEA; ISO
- Tff2: acts upstream of or within, IMP (positively regulates cell population proliferation) PMID:11805131; IGI with UniProtKB:P61072 PMID:19064997
- Tgfa: acts upstream of or within, IDA PMID:8702723 | involved in, IBA; ISO; IEA
- Tgfb1: acts upstream of or within, IDA (positively regulates cell population proliferation) PMID:15604101 | involved in, IEA; ISO
- Tgfbr3: acts upstream of or within, IMP (positively regulates cell population proliferation) PMID:25382630
- Tial1: acts upstream of or within, IMP (positively regulates cell population proliferation) PMID:9482885
- Tlx1: acts upstream of or within, IMP (positively regulates cell population proliferation) PMID:15944191
- Tnc: acts upstream of or within, IDA PMID:19690384
- Tnf: acts upstream of or within, TAS PMID:8171322
- Tnfsf13: acts upstream of or within, IDA PMID:10973284 | involved in, IEA
- Tns3: acts upstream of or within, IMP (positively regulates cell population proliferation) PMID:15733665
- Tpd52: acts upstream of or within, IDA PMID:17314271 | involved in, IBA
- Traf5 (TNF receptor-associated factor 5): acts upstream of or within, IMP PMID:10449775
- Tsc22d1: involved in, IBA | acts upstream of or within, IDA PMID:19745830
- Txnl4b: acts upstream of or within, ISO PMID:15161931
- Ufl1: acts upstream of or within, ISO PMID:20531390
- Vegfa: acts upstream of or within, IDA PMID:17475663 | involved in, ISO; IEA
- Vegfc: acts upstream of or within, IMP (positively regulates cell population proliferation) PMID:16462734; IGI with Flt4 PMID:9247316; ISO | involved in, IEA
- Vegfd: acts upstream of or within, IDA PMID:11606379
- Vsx2: acts upstream of or within, IMP (positively regulates cell population proliferation) PMID:8630490
- Wdr77: acts upstream of or within, IGI with UniProtKB:P10275 PMID:18356297
- Wnt1: acts upstream of or within, IDA (positively regulates cell population proliferation) PMID:9160667 | involved in, TAS (occurs in microglial cell) PMID:26049140; TAS (occurs in oligodendrocyte precursor cell) PMID:26049140; IEA; ISO
- Wnt10b: acts upstream of or within, IDA (positively regulates cell population proliferation) PMID:9160667
- Wnt3a (WNT family member 3A): acts upstream of or within, IDA PMID:19690384
- Wnt5a: acts upstream of or within, IDA (positively regulates cell population proliferation) PMID:9160667; IMP (positively regulates cell population proliferation) PMID:9160667
- Wnt7b: acts upstream of or within, IMP (positively regulates cell population proliferation) PMID:19690384
- Yap1: acts upstream of or within, IDA (positively regulates cell population proliferation) PMID:17980593; IMP (positively regulates cell population proliferation) PMID:19853564; IDA (positively regulates cell population proliferation) PMID:19952108

Genes annotated directly: involved in, IEA (59):
- Pramel41 (PRAME like 41)
- Pramel33 (PRAME like 33)
- Oog1 (oogenesin 1)
- Pramel17 (PRAME like 17)
- Pramel24 (PRAME like 24)
- Cd86 (CD86 antigen)
- Pramel25 (PRAME like 25)
- Pax7 (paired box 7)
- Pramel51 (PRAME like 51)
- Tgfbr2 (transforming growth factor, beta receptor II)
- Pramel34 (PRAME like 34)
- Pramel42 (PRAME like 42)
- Pramel14 (PRAME like 14)
- Pramel40 (PRAME like 40)
- Pramel26 (PRAME like 26)
- Notch3 (notch 3)
- Pramel48 (PRAME like 48)
- Pramel12 (PRAME like 12)
- Pramel5 (PRAME like 5)
- Pramel15 (PRAME like 15)
- Klf5 (Kruppel-like transcription factor 5)
- Chrna7 (cholinergic receptor, nicotinic, alpha polypeptide 7)
- Cdkn1a (cyclin dependent kinase inhibitor 1A)
- Pramel32 (PRAME like 32)
- Pramel53 (PRAME like 53)
- Slamf1 (signaling lymphocytic activation molecule family member 1)
- Pramel27 (PRAME like 27)
- Pramel38 (PRAME like 38)
- Pramel47 (PRAME like 47)
- Pramel43 (PRAME like 43)
- Pramel46 (PRAME like 46)
- Pramel13 (PRAME like 13)
- Oog2 (oogenesin 2)
- Pramel6 (PRAME like 6)
- Itgb3 (integrin beta 3)
- Pramel18 (PRAME like 18)
- Pramel28 (PRAME like 28)
- Pramel11 (PRAME like 11)
- Tert (telomerase reverse transcriptase)
- Zfp335 (zinc finger protein 335)
- Oog4 (oogenesin 4)
- Pramel35 (PRAME like 35)
- Gm16367 (predicted gene 16367)
- Pramel44 (PRAME like 44)
- Pramel1 (PRAME like 1)
- Pramel45 (PRAME like 45)
- Oog3 (oogenesin 3)
- Pramel16 (PRAME like 16)
- Pramel20 (PRAME like 20)
- Pramel22 (PRAME like 22)
- Pramel30 (PRAME like 30)
- Pramel29 (PRAME like 29)
- Pramel21 (PRAME like 21)
- Folr2 (folate receptor beta)
- Pramel31 (PRAME like 31)
- Pramel23 (PRAME like 23)
- Pramel19 (PRAME like 19)
- Bnc1 (basonuclin zinc finger protein 1)
- Pramel7 (PRAME like 7)

Genes annotated directly: involved in, ISS; ISO (12):
Cep131 Cops9 Cxcr3 F2r Helz Ntrk2 Pdcd10 Pgf Prc1 Rprd1b Rps6 Tgfb3

Genes annotated directly: involved in, ISO; IEA (37):
- Camp (cathelicidin antimicrobial peptide)
- Avpr1a (arginine vasopressin receptor 1A)
- Lep (leptin)
- Pla2g1b (phospholipase A2, group IB, pancreas)
- Ca3 (carbonic anhydrase 3)
- Cav3 (caveolin 3)
- Ednrb (endothelin receptor type B)
- Arnt2 (aryl hydrocarbon receptor nuclear translocator 2)
- Avp (arginine vasopressin)
- Cdk4 (cyclin dependent kinase 4)
- Crh (corticotropin releasing hormone)
- Trpc5 (transient receptor potential cation channel, subfamily C, member 5)
- Glce (glucuronyl C5-epimerase)
- Gnai2 (G protein subunit alpha i2)
- Atf3 (activating transcription factor 3)
- Htr2a (5-hydroxytryptamine (serotonin) receptor 2A)
- Cbx8 (chromobox 8)
- Nlgn2 (neuroligin 2)
- Trp63 (transformation related protein 63)
- Cdc20 (cell division cycle 20)
- Ccnd2 (cyclin D2)
- Casr (calcium-sensing receptor)
- Prkaa1 (protein kinase, AMP-activated, alpha 1 catalytic subunit)
- Il15 (interleukin 15)
- Epo (erythropoietin)
- Fasl (Fas ligand)
- Jun (Jun proto-oncogene, AP-1 transcription factor subunit)
- Dmd (dystrophin, muscular dystrophy)
- Cdx2 (caudal type homeobox 2)
- Shmt2 (serine hydroxymethyltransferase 2 (mitochondrial))
- Avpr2 (arginine vasopressin receptor 2)
- Npy5r (neuropeptide Y receptor Y5)
- Slc25a27 (solute carrier family 25, member 27)
- Wnt7a (WNT family member 7A)
- Npy (neuropeptide Y)
- Il5 (interleukin 5)
- Cst3 (cystatin C)

Genes annotated directly: involved in, IEA; ISO (62):
- Cldn5 (claudin 5)
- Acer2 (alkaline ceramidase 2)
- Il1b (interleukin 1 beta)
- Bmp5 (bone morphogenetic protein 5)
- Ntrk3 (neurotrophic tyrosine kinase, receptor, type 3)
- Efnb2 (ephrin B2)
- Rps15a (ribosomal protein S15A)
- Mvd (mevalonate (diphospho) decarboxylase)
- Thpo (thrombopoietin)
- Cxcr2 (C-X-C motif chemokine receptor 2)
- Lgmn (legumain)
- Ezh2 (enhancer of zeste 2 polycomb repressive complex 2 subunit)
- Grem1 (gremlin 1, DAN family BMP antagonist)
- Mif (macrophage migration inhibitory factor (glycosylation-inhibiting factor))
- Acer3 (alkaline ceramidase 3)
- Aif1 (allograft inflammatory factor 1)
- Grk5 (G protein-coupled receptor kinase 5)
- Cx3cl1 (C-X3-C motif chemokine ligand 1)
- Nccrp1 (non-specific cytotoxic cell receptor protein 1 homolog (zebrafish))
- Tbx3 (T-box 3)
- Has2 (hyaluronan synthase 2)
- Rps4x (ribosomal protein S4, X-linked)
- Kdm4c (lysine (K)-specific demethylase 4C)
- Fn1 (fibronectin 1)
- Adam17 (a disintegrin and metallopeptidase domain 17)
- Wnt2 (WNT family member 2)
- Tmem250 (transmembrane protein 250)
- Ptpn6 (protein tyrosine phosphatase, non-receptor type 6)
- Cep43 (centrosomal protein 43)
- Itgax (integrin alpha X)
- Insr (insulin receptor)
- Bmp2 (bone morphogenetic protein 2)
- Gli1 (GLI-Kruppel family member GLI1)
- Edn2 (endothelin 2)
- Sfrp1 (secreted frizzled-related protein 1)
- Esm1 (endothelial cell-specific molecule 1)
- Il7r (interleukin 7 receptor)
- Calr (calreticulin)
- Epha4 (Eph receptor A4)
- Prdx3 (peroxiredoxin 3)
- Cnot6 (CCR4-NOT transcription complex, subunit 6)
- Nox1 (NADPH oxidase 1)
- Gdf9 (growth differentiation factor 9)
- Nacc1 (nucleus accumbens associated 1, BEN and BTB (POZ) domain containing)
- Rpl23 (ribosomal protein L23)
- Pkhd1 (polycystic kidney and hepatic disease 1)
- Lrp5 (low density lipoprotein receptor-related protein 5)
- Stx3 (syntaxin 3)
- Ptgfr (prostaglandin F receptor)
- Adam10 (a disintegrin and metallopeptidase domain 10)
- Tgfbr1 (transforming growth factor, beta receptor I)
- Kmt2d (lysine (K)-specific methyltransferase 2D)
- Crkl (Crk like proto-oncogene, adaptor protein)
- Fbxo5 (F-box protein 5)
- Pdf (peptide deformylase (mitochondrial))
- Bambi (BMP and activin membrane-bound inhibitor)
- Fer (FER tyrosine kinase)
- Stx4a (syntaxin 4A (placental))
- Ccpg1 (cell cycle progression 1)
- Wwtr1 (WW domain containing transcription regulator 1)
- Mlxipl (MLX interacting protein-like)
- Ddrgk1 (DDRGK domain containing 1)

Genes annotated directly: involved in, ISO (103):
Adcyap1, Adora2b, Adrb2, Agt, Agtr2, Akirin2, Aldh3a1, Anp32b, Apln, Arrb1, Ash2l, Bloc1s2, Bst1, Cck, Ccn2, Ccnd3, Cd38, Cd47, Cdc7, Cldn7, Clec7a, Clu, Cox17, Crlf2, Csf3,
Cxcl10, Cxcl12, Dkc1, Drd3, Ednra, Efemp1, Enpp2, Epor, Erbb2, Ets1, Fabp4, Fam98a, Fam98b, Fnta, Fut1, Glp1r, Gnas, Hdac4, Hif1a, Hmgcr, Hmgn5, Hpse, Id2, Ifng, Igf1r,
Ikbkb, Il24, Il6, Ins1, Ins2, Insl3, Lamc2, Lgals3, Mas1, Maz, Nbn, Ncor1, Ndufaf4, Ngf, Nmb, Nod2, Nog, Nolc1, Nrg1, Ntf3, Optn, Osm, Pak1, Pax2, Pggt1b,
Pgr, Pla2g4a, Plau, Pomc, Prkaca, Prkcz, Prkra, Prl3d1, Prl3d2, Prl3d3, Prmt1, Ptger4, Ptgs2, Rrm2, Shank2, Shc1, Sirpb1a, Sirpb1b, Src, Stat3, Sts, Syf2, Thbs1, Thrb, Tiam1,
Tshr, Tslp, Xbp1

Genes annotated directly: involved in, ISS; ISO; IEA (5):
- Tgfb2 (transforming growth factor, beta 2)
- Rela (Rela proto-oncogene, NFKB subunit)
- Jak2 (Janus kinase 2)
- Cckbr (cholecystokinin B receptor)
- Itgav (integrin alpha V)

Genes annotated directly: involved in, IBA (24):
Eras, Fgf16, Fgf22, Fgf23, Flt1, Flt3, Ghr, Il11ra2, Il12rb1, Il12rb2, Il13ra2, Il23r, Il5ra, Lepr, Meis1, Meis2, Meis3, Nras, Pdgfd, Prlr, Reg1, Reg2, Reg3a, Reg3g

Genes annotated directly: involved in, ISS; IEA; ISO (40):
Gper1, Slc35f6, Slc25a5, Marchf7, Cacul1, Sirt1, Itgb1bp1, Igf2, Gid8, Cnot7, Cnot8, Tipin, Ptn, Nkx3-1, Kif14, Sapcd2, Clec11a, Ar, Dpp4, Derl2, Hck, Emp2, Ccdc117, Ccar1, Aqp11,
Tspyl5, Mapk15, Garem1, Sox4, Rab25, Epcam, Trpm4, Zfp703, Clcf1, Slc25a33, Hes5, Timp1, Bcar3, Htr2b, Chp2

Genes annotated directly: acts upstream of or within, ISO | involved in, IBA (4):
Fgf15 Fgf5 Fgf6 Fgf20

Genes annotated directly: acts upstream of or within, ISO (5):
- Csf1 (colony stimulating factor 1 (macrophage))
- Mtor (mechanistic target of rapamycin kinase)
- Igf2bp1 (insulin-like growth factor 2 mRNA binding protein 1)
- Tjp1 (tight junction protein 1)
- Il21 (interleukin 21)

Shown not to apply (1):
- Erbb4 : acts upstream of or within, IDA PMID:20943952

Complexes and other annotated entities (9):
- GBAF (SWI/SNF) ATP-dependent chromatin remodeling complex, ACTL6A-BICRA-SMARCA2 variant: involved in, NAS PMID:29374058
- GBAF (SWI/SNF) ATP-dependent chromatin remodeling complex, ACTL6A-BICRA-SMARCA4 variant: involved in, NAS PMID:29374058
- GBAF (SWI/SNF) ATP-dependent chromatin remodeling complex, ACTL6A-BICRAL-SMARCA2 variant: involved in, NAS PMID:29374058
- GBAF (SWI/SNF) ATP-dependent chromatin remodeling complex, ACTL6A-BICRAL-SMARCA4 variant: involved in, NAS PMID:29374058
- GBAF (SWI/SNF) ATP-dependent chromatin remodeling complex, ACTL6B-BICRA-SMARCA2 variant: involved in, NAS PMID:29374058
- GBAF (SWI/SNF) ATP-dependent chromatin remodeling complex, ACTL6B-BICRA-SMARCA4 variant: involved in, NAS PMID:29374058
- GBAF (SWI/SNF) ATP-dependent chromatin remodeling complex, ACTL6B-BICRAL-SMARCA2 variant: involved in, NAS PMID:29374058
- GBAF (SWI/SNF) ATP-dependent chromatin remodeling complex, ACTL6B-BICRAL-SMARCA4 variant: involved in, NAS PMID:29374058
- Tenascin-X complex: involved in, IDA PMID:11122379
